# ripasudil

Organism: Homo sapiens
Source: Probes & Drugs

Targets (18):
- AURKB (aurora kinase B): biochemical pActivity 5.94
- CDK9 (cyclin dependent kinase 9): biochemical pActivity 4.88
- MAP2K3 (mitogen-activated protein kinase kinase 3): biochemical pActivity 5.51
- MAP4K3 (mitogen-activated protein kinase kinase kinase kinase 3): biochemical pActivity 5.49
- MARK2 (microtubule affinity regulating kinase 2): biochemical pActivity 5.22
- MARK3 (microtubule affinity regulating kinase 3): biochemical pActivity 4.24
- NQO2 (N-ribosyldihydronicotinamide:quinone dehydrogenase 2): biochemical pActivity 5.43
- PKN1 (protein kinase N1): biochemical pActivity 6.38
- PKN2 (protein kinase N2): biochemical pActivity 6.54
- PLK4 (polo like kinase 4): biochemical pActivity 5.09
- PRKAA1 (protein kinase AMP-activated catalytic subunit alpha 1): biochemical pActivity 5.49
- PRKACA (protein kinase cAMP-activated catalytic subunit alpha): inhibitor; biochemical pActivity 5.68
- PRKAG1 (protein kinase AMP-activated non-catalytic subunit gamma 1): biochemical pActivity 5.74
- PRKCD (protein kinase C delta): biochemical pActivity 5.61
- PRKD2 (protein kinase D2): biochemical pActivity 5.43
- ROCK1 (Rho associated coiled-coil containing protein kinase 1): inhibitor; biochemical pActivity 7.29
- ROCK2 (Rho associated coiled-coil containing protein kinase 2): inhibitor; biochemical pActivity 7.72; cellular pActivity 7.56
- TAOK3 (TAO kinase 3): biochemical pActivity 4.93
